complement activation
Homo sapiens, Harmonizome dataset GO Biological Process Annotations 2015

Any process involved in the activation of any of the steps of the complement cascade, which allows for the direct killing of microbes, the disposal of immune complexes, and the regulation of other immune processes; the initial steps of complement activation involve one of three pathways, the classical pathway, the alternative pathway, and the lectin pathway, all of which lead to the terminal complement pathway. (Gene Ontology, GO_0006956)

Link: http://amigo.geneontology.org/amigo/term/GO:0006956
Set type: biological process

Genes (42):
C1QA, C1QB, C1QBP, C1QC, C1R, C1RL, C1S, C2, C3, C4BPA, C4BPB, C5, C6, C7, C8A, C8B, C8G, C9, CD46, CD55, CFB, CFD, CFH, CFHR1, CFHR5,
CFI, CFP, CLU, CR1, CR2, CRP, FCN1, FCN2, FCN3, KRT1, MASP1, MASP2, MBL2, RGCC, SERPING1, SUSD4, VSIG4
